sensitive to cisplatin
Schizosaccharomyces pombe, PomBase single-locus phenotype annotations

A phenotype observed in the vegetative growth phase of the life cycle in which cells show increased sensitivity to cisplatin. Cells stop growing (and may die) at a concentration of cisplatin that allows wild type cells to grow.

Identifier: FYPO:0000102
Synonyms: hypersensitive to cisplatin; sensitive to cis-DDP; sensitive to cisplatin during vegetative growth
Parent terms: is a sensitive to DNA damaging agents

Genes whose perturbation gives this phenotype (119):
- ada1 (adenosine deaminase Ada1): ada1delta (deletion, cell growth assay) PMID:26791325
- apl5 (AP-3 adaptor complex subunit Apl5): apl5delta (deletion, cell growth assay) PMID:26791325
- apl6 (AP-3 adaptor complex subunit Apl6): apl6delta (deletion, cell growth assay) PMID:26791325
- arp42 (SWI/SNF and RSC complex subunit Arp42): arp42delta (deletion, cell growth assay) PMID:26791325
- arp5 (Ino80 complex actin-like protein Arp5): arp5delta (deletion, cell growth assay) PMID:26791325
- arp8 (Ino80 complex subunit Arp8): arp8delta (deletion, cell growth assay) PMID:26791325
- ase1 (antiparallel microtubule cross-linking factor Ase1): ase1delta (deletion, cell growth assay) PMID:26791325
- atd1 (aldehyde dehydrogenase): atd1delta (deletion, cell growth assay) PMID:26791325
- cay1 (cactin): cay1delta (deletion, cell growth assay) PMID:26791325
- cbp6 (respiratory chain complex assembly protein Cbp6): cbp6delta (deletion, cell growth assay) PMID:26791325
- ccr4 (CCR4-Not complex subunit Ccr4): ccr4delta (deletion, cell growth assay) PMID:26791325
- cdt2 (WD repeat protein Cdt2): cdt2delta (deletion, cell growth assay) PMID:26791325
- chl1 (ATP-dependent DNA helicase Chl1): chl1delta (deletion, cell growth assay) PMID:27687866
- cmb1 (cytosine-mismatch-binding protein 1): cmb1delta (deletion, cell growth assay) PMID:9804804
- coq10 (ubiquinone-binding protein Coq10): coq10delta (deletion, cell growth assay) PMID:26791325
- coq11 (ubiquinone biosynthesis protein Coq11): coq11delta (deletion, cell growth assay) PMID:26791325
- coq3 (hexaprenyldihydroxybenzoate methyltransferase Coq3): coq3delta (deletion, cell growth assay) PMID:26791325
- coq4 (ubiquinone biosynthesis protein Coq4): coq4delta (deletion, cell growth assay) PMID:26791325
- coq6 (monooxygenase Coq6): coq6delta (deletion, cell growth assay) PMID:26791325
- coq7 (ubiquinone biosynthesis protein Coq7): coq7delta (deletion, cell growth assay) PMID:26791325
- cor1 (cornichon family protein): cor1delta (deletion, cell growth assay) PMID:26791325
- cox19 (Cu chaperone): cox19delta (deletion, cell growth assay) PMID:26791325
- cox6 (cytochrome c oxidase subunit VI): cox6delta (deletion, cell growth assay) PMID:26791325
- cph2 (Clr6 histone deacetylase-associated PHD protein-2 Cph2): cph2delta (deletion, cell growth assay) PMID:26791325
- csn1 (COP9/signalosome complex subunit Csn1): csn1delta (deletion, cell growth assay) PMID:26791325
- csn2 (COP9/signalosome complex subunit Csn2): csn2delta (deletion, cell growth assay) PMID:26791325
- ctp1 (CtIP family endonuclease): ctp1delta (deletion, cell growth assay) PMID:26791325
- dad2 (DASH complex subunit Dad2): dad2delta (deletion, cell growth assay) PMID:26791325
- dad3 (DASH complex subunit Dad3): dad3delta (deletion, cell growth assay) PMID:26791325
- dad5 (DASH complex subunit Dad5): dad5delta (deletion, cell growth assay) PMID:26791325
- dnf2 (phospholipid-transporting ATPase): dnf2delta (deletion, cell growth assay) PMID:24192486
- dph2 (diphthamide biosynthesis protein): dph2delta (deletion, cell growth assay) PMID:26791325
- dps1 (decaprenyl diphosphate synthase subunit Dps1): dps1delta (deletion, cell growth assay) PMID:26791325
- duo1 (DASH complex subunit Duo1): duo1delta (deletion, cell growth assay) PMID:26791325
- est1 (telomerase regulator Est1): est1delta (deletion, cell growth assay) PMID:26791325
- exo5 (mitochondrial single stranded DNA specific 5'-3' exodeoxyribonuclease Exo5.2;single-strand DNA-specific 5'-3' exodeoxyribonuclease Exo5): exo5delta (deletion, cell growth assay) PMID:31563844
- fan1 (fanconi-associated nuclease 1): fan1delta (deletion, cell growth assay) PMID:24192486
- fml1 (ATP-dependent 3' to 5' DNA helicase): fml1delta (deletion, cell growth assay) PMID:18851838; fml1delta (deletion, cell growth assay) PMID:24192486; fml1delta (deletion, cell growth assay) PMID:27687866
- gcn5 (SAGA complex histone acetyltransferase catalytic subunit Gcn5): gcn5delta (deletion, cell growth assay) PMID:26791325
- git1 (C2 domain protein Git1): git1delta (deletion, cell growth assay) PMID:26791325
- git5 (G protein beta subunit Git5): git5delta (deletion, cell growth assay) PMID:26791325
- hap2 (Ino80 complex subunit): hap2delta (deletion, cell growth assay) PMID:26791325
- hba1 (Ran GTPase-binding protein Hba1): hba1delta (deletion, cell growth assay) PMID:26791325
- hem25 (glycine transporter Hem25): hem25delta (deletion, cell growth assay) PMID:26791325
- hmt1 (vacuolar phytochelatin and glutathione S-conjugate ABC family transmembrane transporter Hmt1): hmt1-W239->STOP (partial_amino_acid_deletion, Not assayed or wild type, cell growth assay) PMID:9016341
- hrq1 (RecQ type DNA helicase Hrq1): hrq1-CDTdelta (partial_amino_acid_deletion, Not assayed or wild type, cell growth assay) PMID:22064477; hrq1delta (deletion, competitive growth assay) PMID:30148840; hrq1delta (deletion, cell growth assay) PMID:22064477; 1 more
- hus1 (checkpoint clamp complex protein Hus1): hus1delta (deletion, cell growth assay) PMID:23677513; hus1delta (deletion, cell growth assay) PMID:24192486
- iec1 (Ino80 complex subunit Iec1): iec1delta (deletion, cell growth assay) PMID:26791325
- iec3 (Ino80 complex subunit Iec3): iec3delta (deletion, cell growth assay) PMID:26791325
- ies2 (Ino80 complex subunit Ies2): ies2delta (deletion, cell growth assay) PMID:26791325
- ies4 (Ino80 complex subunit Ies4): ies4delta (deletion, cell growth assay) PMID:26791325
- ies6 (Ino80 complex subunit Les6): ies6delta (deletion, cell growth assay) PMID:26791325
- leu5 (coenzyme A transporter): leu5delta (deletion, cell growth assay) PMID:26791325
- mcl1 (DNA polymerase alpha accessory factor Mcl1): mcl1delta (deletion, cell growth assay) PMID:26791325
- met8 (siroheme synthase): met8delta (deletion, cell growth assay) PMID:24192486
- mfm2 (M-factor precursor Mfm2): mfm2delta (deletion, cell growth assay) PMID:26791325
- mhf1 (protein mhf1): mhf1delta (deletion, cell growth assay) PMID:26791325
- mhf2 (FANCM-MHF complex subunit Mhf2): mhf2delta (deletion, cell growth assay) PMID:26791325
- mms1 (E3 ubiquitin ligase complex subunit Mms1): mms1delta (deletion, cell growth assay) PMID:26791325
- mre11 (Mre11 nuclease): mre11delta (deletion, cell growth assay) PMID:26791325
- ngg1 (SAGA complex subunit Ngg1/Ada3): ngg1delta (deletion, cell growth assay) PMID:26791325
- nht1 (Ino80 complex HMG box subunit Nht1): nht1delta (deletion, cell growth assay) PMID:26791325
- npp106 (nucleoporin Npp106): npp106delta (deletion, cell growth assay) PMID:26791325
- nrm1 (protein nrm1): nrm1delta (deletion, cell growth assay) PMID:26791325
- nse3 (Smc5-6 complex non-SMC MAGE family subunit Nse3): nse3-R254E (amino_acid_mutation, Not assayed or wild type, cell growth assay) PMID:26446992
- nth1 (DNA endonuclease III): nth1delta (deletion, cell growth assay) PMID:27687866
- pdc2 (topoisomerase II-associated deadenylation-dependent mRNA-decapping factor): pdc2delta (deletion, cell growth assay) PMID:26791325
- php3 (CCAAT-binding factor complex subunit Php3): php3delta (deletion, cell growth assay) PMID:26791325
- pli1 (SUMO E3 ligase Pli1): pli1delta (deletion, cell growth assay) PMID:31563844; pli1delta (deletion, cell growth assay) PMID:24192486
- pmt3 (small ubiquitin-like modifier pmt3): pmt3delta (deletion, cell growth assay) PMID:21247416
- ppr1 (PPR repeat-containing protein Ppr1): ppr1delta (deletion, cell growth assay) PMID:26791325
- ppt1 (para-hydroxybenzoate--polyprenyltransferase Ppt1): ppt1delta (deletion, cell growth assay) PMID:26791325
- ppx1 (exopolyphosphatase): ppx1delta (deletion, cell growth assay) PMID:26791325
- pso2 (DNA 5' exonuclease): pso2delta (deletion, cell growth assay) PMID:31563844; pso2delta (deletion, competitive growth assay) PMID:30148840; pso2delta (deletion, cell growth assay) PMID:24192486
- puf4 (RNA-binding protein): puf4delta (deletion, cell growth assay) PMID:26791325
- rad1 (checkpoint clamp complex protein Rad1): rad1-1 (unknown, Not assayed or wild type, cell growth assay) PMID:9658208; rad1delta (deletion, cell growth assay) PMID:24192486; rad19-M9 (unknown, Not assayed or wild type, cell growth assay) PMID:9658208
- rad13 (DNA repair nuclease Rad13): rad13-A (unknown, Not assayed or wild type, cell growth assay) PMID:9658208; rad13delta (deletion, cell growth assay) PMID:8879272; rad13delta (deletion, competitive growth assay) PMID:30148840; 1 more
- rad15 (transcription factor TFIIH complex subunit Rad15): rad15-P (amino_acid_mutation, Not assayed or wild type, cell growth assay) PMID:9658208; rad5-158 (unknown, Not assayed or wild type, cell growth assay) PMID:9658208
- rad16 (DNA repair endonuclease XPF): rad10-198 (nucleotide_mutation, Not assayed or wild type, cell growth assay) PMID:9658208; rad20-M25 (nucleotide_mutation, Not assayed or wild type, cell growth assay) PMID:9658208; rad16-U (partial_amino_acid_deletion, Not assayed or wild type, cell growth assay) PMID:9658208; 4 more
- rad17 (RFC-like checkpoint protein Rad17): rad17delta (deletion, cell growth assay) PMID:24192486; rad17-W (unknown, Not assayed or wild type, cell growth assay) PMID:9658208
- rad21 (mitotic cohesin complex non-SMC subunit Rad21): rad21-45 (amino_acid_mutation, Not assayed or wild type, cell growth assay) PMID:9658208
- rad24 (14-3-3 protein Rad24): rad24delta (deletion, cell growth assay) PMID:26791325
- rad26 (ATR checkpoint kinase regulatory subunit Rad26): rad26delta (deletion, cell growth assay) PMID:27687866
- rad3 (ATR checkpoint kinase Rad3): rad3delta (deletion, cell growth assay) PMID:21247416; rad3delta (deletion, cell growth assay) PMID:24192486; rad3delta (deletion, cell growth assay) PMID:27687866; 2 more
- rad4 (BRCT domain protein Rad4): rad4-138 (unknown, Not assayed or wild type, cell growth assay) PMID:9658208
- rad51 (RecA family recombinase RAD51): rad51delta (deletion, cell growth assay) PMID:26791325; rad51delta (deletion, competitive growth assay) PMID:30148840; rad51delta (deletion, cell growth assay) PMID:24192486; 1 more
- rad52 (DNA recombination mediator Rad52 (previously Rad22)): rad52delta (deletion, cell growth assay) PMID:39789818; rad52delta (deletion, cell growth assay) PMID:27687866; rad22-67 (unknown, Not assayed or wild type, cell growth assay) PMID:9658208
- rad54 (DNA repair protein): rad54delta (deletion, cell growth assay) PMID:26791325
- rad55 (DNA recombination mediator, RecA family ATPase Rad55/Rhp55): rad55delta (deletion, cell growth assay) PMID:26791325
- rad8 (ATP-dependent chromatin remodeller/ubiquitin-protein ligase E3 Rad8): rad8-190 (unknown, Not assayed or wild type, cell growth assay) PMID:9658208
- rad9 (checkpoint clamp complex protein Rad9): rad9-192 (unknown, Not assayed or wild type, cell growth assay) PMID:9658208; rad9delta (deletion, cell growth assay) PMID:23677513; rad9delta (deletion, cell growth assay) PMID:24192486
- rev1 (deoxycytidyl transferase Rev1): rev1delta (deletion, cell growth assay) PMID:22064477
- rev3 (DNA polymerase zeta catalytic subunit Rev3): rev3delta (deletion, competitive growth assay) PMID:30148840; rev3delta (deletion, cell growth assay) PMID:22064477
- rhp14 (DNA repair protein): rhp14delta (deletion, competitive growth assay) PMID:30148840; rhp14delta (deletion, cell growth assay) PMID:22064477
- rhp16 (ATP-dependent helicase): rhp16delta (deletion, cell growth assay) PMID:8879272
- rhp18 (postreplication repair E3 ubiquitin-protein ligase): rhp18delta (deletion, competitive growth assay) PMID:30148840; rhp18delta (deletion, cell growth assay) PMID:24192486
- rhp6 (ubiquitin-conjugating enzyme E2 2): rad6-165 (unknown, Not assayed or wild type, cell growth assay) PMID:9658208
- rhp7 (DNA repair protein): rad7-185 (unknown, Not assayed or wild type, cell growth assay) PMID:9658208
- rpa12 (DNA-directed RNA polymerase I core subunit Rpa12): rpa12delta (deletion, cell growth assay) PMID:26791325
- rqh1 (RecQ type DNA helicase Rqh1): rad12-502 (amino_acid_mutation, Not assayed or wild type, cell growth assay) PMID:9658208; rqh1delta (deletion, cell growth assay) PMID:22064477
- rsc1 (RSC complex bromodomain subunit Rsc1): rsc1delta (deletion, cell growth assay) PMID:26791325
- sce3 (translation initiation factor): sce3delta (deletion, cell growth assay) PMID:26791325
- smc6 (Smc5-6 complex SMC P-loop ATPase subunit Smc6): rad18-X (unknown, Not assayed or wild type, cell growth assay) PMID:9658208; smc6-X (amino_acid_mutation, Not assayed or wild type, cell growth assay) PMID:26446992; smc6-74 (amino_acid_mutation, Not assayed or wild type, cell growth assay) PMID:26446992
- spc19 (DASH complex subunit Spc19): spc19delta (deletion, cell growth assay) PMID:26791325
- SPOM_SPCC18.02 (transporter): SPCC18.02delta (deletion, cell growth assay) PMID:26791325
- ssb1 (DNA replication factor A subunit Ssb1): rad11- (unknown, Not assayed or wild type, cell growth assay) PMID:9658208
- ssb3 (DNA replication factor A subunit Ssb3): ssb3delta (deletion, cell growth assay) PMID:26791325; ssb3delta (deletion, cell growth assay) PMID:24192486
- sty1 (mitogen-activated protein kinase Sty1): sty1delta (deletion, cell growth assay) PMID:9585505
- swi1 (replication fork protection complex subunit Swi1): swi1delta (deletion, cell growth assay) PMID:27687866
- swi10 (DNA repair endonuclease non-catalytic (ERCC1) subunit Swi10): swi10delta (deletion, competitive growth assay) PMID:30148840; swi10delta (deletion, cell growth assay) PMID:27687866
- tim11 (F0-ATPase subunit E): tim11delta (deletion, cell growth assay) PMID:26791325
- tup12 (transcriptional corepressor Tup12): tup12delta (deletion, cell growth assay) PMID:26791325
- ubc13 (ubiquitin-conjugating enzyme Ubc13): ubc13delta (deletion, cell growth assay) PMID:21247416; ubc13delta (deletion, competitive growth assay) PMID:30148840; ubc13delta (deletion, cell growth assay) PMID:24192486; 1 more
- ubp16 (ubiquitin hydrolase Ubp16): ubp16delta (deletion, cell growth assay) PMID:21247416
- vps35 (retromer complex subunit Vps35): vps35delta (deletion, cell growth assay) PMID:26791325
- vps901 (guanine nucleotide exchange factor Vps901): vps901delta (deletion, cell growth assay) PMID:26791325
- wdr7 (WDR7-like protein): wdr7delta (deletion, cell growth assay) PMID:26791325
- yaf9 (NuA4 and Swr1 complex YEATS family subunit Yaf9): yaf9delta (deletion, cell growth assay) PMID:26791325
- yox1 (MBF complex corepressor Yox1): yox1delta (deletion, cell growth assay) PMID:26791325
